GO term: mitotic cohesin complex
Species: Danio rerio
Database: Gene Ontology annotations
Description: A cohesin complex that mediates sister chromatid cohesion during mitosis; has a subunit composition distinct from that of the meiotic cohesin complex.
Identifier: GO:0030892
Parent terms: is a cohesin complex
Aspect: cellular component
Evidence codes: IBA biological aspect of ancestor

Genes annotated directly (1):
- sgo2 (shugoshin 2): part of, IBA
